Organism: Gallus gallus
Source: Gene Ontology annotations
Aspect: biological process
Evidence codes: IEA electronic annotation

Genes annotated directly (1):
- IL12B (interleukin 12B): involved in, IEA

GO term: positive regulation of natural killer cell proliferation
Any process that activates or increases the frequency, rate or extent of natural killer cell proliferation.
Identifier: GO:0032819
Synonyms: positive regulation of NK cell proliferation; up regulation of natural killer cell proliferation; up-regulation of natural killer cell proliferation; upregulation of natural killer cell proliferation
Parent terms: is a positive regulation of natural killer cell activation; is a regulation of natural killer cell proliferation; is a positive regulation of lymphocyte proliferation
Regulates: positively regulates natural killer cell proliferation
